Factor: Raf (Raf oncogene)
Organism: Drosophila melanogaster
Source: GTRD 18.06 (part 3 of 3)
Method: at least one ChIP-seq meta-cluster of the factor in the promoter, -1000 to +100 bp from the transcription start site

Bound genes, continued:
mip130, mip40, miple1, miple2, Mipp1, mir-1000, mir-11182, mir-124, mir-14, mir-2493, mir-2496, mir-2501, mir-275, mir-279, mir-282, mir-287, mir-303, mir-305, mir-308, mir-315, mir-318, mir-34, mir-3641, mir-3643, mir-3645,
mir-4910, mir-4918, mir-4946, mir-4949, mir-4955, mir-4957, mir-4962, mir-4968, mir-4973, mir-4977, mir-4978, mir-4980, mir-4981, mir-4985, mir-8, mir-9370, mir-9374, mir-9377, mir-9380, mir-9384, mir-954, mir-966, mir-967, mir-982, mir-986,
mir-994, mir-995, Miro, mirr, Mis12, Mitofilin, mkg-p, Mkk4, Mkp, MKP-4, Mkp3, Mkrn1, Mks1, Mlc-c, mld, mldr, mle, mlt, mmd, MME1, Mmp1, Mmp2, Mms19, mms4, mmy,
mnb, mnd, MnM, Mnn1, Mnr, Mnt, Mo25, Mob2, Mob4, Moca-cyp, Mocs1, Mocs2A, Mocs2B, mod, mod(mdg4), modSP, Moe, moi, mol, Mondo, moody, mop, mor, mora, morgue,
Mov10, Mp, MP1, Mpc1, Mpcp2, Mpp6, Mppe, Mps1, mRF1, MRG15, MrgBP, Mrgn1, mri, mrj, Mrm2, mrn, mRNA-cap, MRP, Mrp4, Mrp5, mRpL1, mRpL10, mRpL11, mRpL12, mRpL13,
mRpL15, mRpL16, mRpL17, mRpL18, mRpL19, mRpL2, mRpL21, mRpL22, mRpL23, mRpL24, mRpL3, mRpL30, mRpL32, mRpL33, mRpL34, mRpL35, mRpL39, mRpL4, mRpL40, mRpL41, mRpL42, mRpL43, mRpL47, mRpL48, mRpL50,
mRpL52, mRpL53, mRpL54, mRpL55, mRpL9, mRpS10, mRpS11, mRpS14, mRpS16, mRpS17, mRpS18A, mRpS18C, mRpS21, mRpS23, mRpS25, mRpS26, mRpS28, mRpS30, mRpS31, mRpS6, mRpS7, mrt, Mrtf, mrva, ms(3)K81,
MSBP, Msh6, msi, msk, msl-1, msl-2, msl-3, msn, Msp300, mspo, msps, Msr-110, MsR1, MsR2, MsrA, Mst36Fa, Mst85C, Mt2, mt:CoI, mt:CoII, mt:ND1, mt:ND2, mt:ND3, mt:ND4L, mt:ND5,
mt:tRNA:Ala-TGC, mt:tRNA:Arg-TCG, mt:tRNA:Cys-GCA, mt:tRNA:Gln-TTG, mt:tRNA:Glu-TTC, mt:tRNA:Gly-TCC, mt:tRNA:His-GTG, mt:tRNA:Leu-TAA, mt:tRNA:Leu-TAG, mt:tRNA:Met-CAT, mt:tRNA:N, mt:tRNA:Pro-TGG, mt:tRNA:Ser-GCT, mt:tRNA:Ser-TGA, mt:tRNA:Trp-TCA, mt:tRNA:Tyr-GTA, MTA1-like, Mtap, Mtch, mtd, mTerf5, MTF-1, mtg, mtgo, mth,
Mthfs, mthl1, mthl10, mthl14, mthl15, mthl2, mthl3, mthl5, mthl7, mthl8, mthl9, Mtl, mtm, Mtmr6, MtnA, mTor, Mtp, Mtpalpha, MTPAP, mts, mtsh, mtSSB, mTTF, mtTFB2, mu2,
mub, muc, mud, Mul1, Mur11Da, Mur2B, Mur89F, mura, mus101, mus201, mus301, mus312, mus81, muskelin, mute, Muted, Mvb12, Mvd, Mvk, Mvl, mwh, mxc, mxt, Myb, Mybbp1A,
Myc, myd, Myd88, myo, Myo10A, Myo31DF, Myo61F, MYPT-75D, mys, Myt1, N, Naa15-16, Naa20A, Naa30A, Naa35, Naa40, Naa60, Naa80, nab, Nacalpha, nAChRalpha1, nAChRalpha2, nAChRalpha5, nAChRalpha6, nAChRalpha7,
nAChRbeta1, nAChRbeta3, NaCP60E, Nadk1a, Nadk1b, Nadk2, Nadsyn, Nagk, Naglu, nahoda, Nak, nan, nanos, NANS, Nap1, NaPi-III, Naprt, Nasp, NAT1, Naus, Naxe, Nbr, Nca, Ncc69, ncd,
Nckx30C, nclb, ncm, Ncoa6, Nct, ND-13A, ND-13B, ND-15, ND-18, ND-19, ND-20, ND-24, ND-30, ND-39, ND-42, ND-49, ND-51, ND-75, ND-ACP, ND-AGGG, ND-ASHI, ND-B12, ND-B14.5A, ND-B14.5B, ND-B15,
ND-B17, ND-B17.2, ND-B18, ND-B22, ND-B8, ND-MWFE, ND-PDSW, ND-SGDH, Ndae1, Ndc1, Ndc80, Ndf, Ndfip, NdufA3, NdufV3, neb, Neb-cGP, nebu, nec, Nedd4, Nedd8, nej, Nek2, Nelf-A, NELF-B,
Nelf-E, Nemp, nemy, neo, Neos, Nep1, Nep2, Nep3, Nep7, Nepl16, Nepl8, nerfin-2, nero, nes, nesd, NetA, NetB, neur, Nf-YA, Nf-YB, Nf-YC, Nf1, NFAT, NfI, Nhe3,
NHP2, NijA, NijB, NijC, Nin, ninaB, ninaG, NiPp1, Nipped-A, Nipped-B, Nipsnap, nito, NK7.1, NKAIN, NKCC, nkd, NLaz, Nle, Nlg2, Nlg3, Nlg4, Nlp, nmd, Nmd3, Nmda1,
Nmdar1, Nmdar2, Nmdmc, nmdyn-D6, Nmnat, nmo, Nmt, Nna1, Nnf1a, Nnk, Nnp-1, Noa36, noc, Noc2, Noc3, nocte, nod, noi, nolo, Non1, Non2, Non3, nonA, nonA-l, nonC,
Nop10, Nop17l, nop5, Nop56, Nop60B, nopo, Nopp140, nord, norpA, Nost, not, Not1, Not10, Not11, Not3, Notum, Np, NP15.6, Npc1a, Npc2a, Npc2b, Nph, Npl4, Nplp1, Nprl3,
Nrg, nrm, Nrt, nrv1, nrv2, nrv3, Nrx-1, Nrx-IV, Ns1, Ns2, Ns3, NSD, Nse4, Nsf2, nsl1, Nt5a, Nt5b, Nt5c, Ntan1, ntc, Ntf-2, Ntf-2r, Ntl, Ntmt, NTPase,
NtR, Nuak, nub, Nubp1, Nubp2, Nubpl, NUCB1, nudC, nudE, nuf, Nuf2, Nufip, Nulp1, numb, Nup107, Nup133, Nup153, Nup154, Nup160, Nup188, Nup205, Nup214, Nup35, Nup358, Nup37,
Nup43, Nup44A, Nup50, Nup54, Nup58, Nup62, Nup75, Nup93-1, Nup93-2, Nup98-96, Nurf-38, nvy, nw, nwk, nxf2, Nxf3, nxf4, Nxt1, nyo, oaf, Oat, Oatp30B, Oatp58Dc, Oatp74D, obe,
Obp47b, Obp56i, Obp83g, Obp93a, Obp99b, obst-A, obst-B, oc, ocm, Ocrl, Oct-TyrR, Octalpha2R, Octbeta2R, Oda, odd, Odj, Oga, Ogdh, Ogg1, ogre, ohgt, okr, olf186-M, olf413, Oli,
omd, ome, opa, Opa1, Opbp, opm, Optix, or, Or67a, Or67b, Or88a, Or9a, Orai, orb, orb2, Orc2, Orc3, Orc4, Orc5, Orc6, Orcokinin, Orct2, org-1, orion, ORMDL,
Orp8, Os-C, osa, Osbp, Oscillin, Oseg1, Oseg2, Oseg4, osi, Osi14, Osi17, Osi2, Osi24, Osi3, Osi6, Osi8, osp, OstDelta, osy, Ote, otk, otk2, OtopLa, OtopLc, otp,
otu, out, ova, ovo, ox, OXA1L, oxt, oys, p, p120ctn, p130CAS, p23, p24-1, P32, p38a, p38b, p47, p53, P58IPK, P5CDh1, P5cr, P5cr-2, pAbp, Pabp2, pad,
Paf-AHalpha, Paics, pain, Paip2, Pak, Pak3, Pal1, pall, pan, PAN2, PAN3, papi, PAPLA1, Papss, Papst2, par-1, par-6, Parg, Paris, park, Parp1, pasi1, pasi2, Pask, Past1,
Pat1, path, Patj, Patr-1, Patronin, pav, Pax, pb, pbl, Pbp49, Pbp95, Pc, PCB, Pcd, Pcf11, pch2, Pcif1, Pcl, pcm, PCNA, PCNA2, pcs, pcx, Pcyt1, PDCD-5,
Pdcd4, Pde11, Pde6, Pde8, Pde9, pdgy, Pdhb, Pdk, Pdk1, pdm2, pdm3, Pdp, Pdp1, pds5, Pdss2, PDZ-GEF, peb, Pect, Pef, PEK, pen-2, peng, Pep, Pepck1, Pepck2,
pes, Pex1, Pex10, Pex11c, Pex13, Pex14, Pex16, Pex19, Pex3, Pex6, Pex7, Pez, Pfas, Pfdn1, Pfdn4, Pfdn5, Pfdn6, Pfk, Pfrx, Pgam5, Pgant1, Pgant2, Pgant3, Pgant4, Pgant5,
Pgant6, Pgant7, Pgant8, Pgant9, PGAP1, PGAP2, PGAP5, Pgd, Pgi, Pgk, Pgls, Pglym78, Pgm2a, PGRP-LA, PGRP-LC, PGRP-LD, PGRP-LE, PGRP-LF, PGS1, ph-d, ph-p, PH4alphaEFB, PH4alphaMP, Phae1, Phb2,
pHCl-1, PheRS-m, Phf5a, Phf7, Phk-3, PhKgamma, Phm, pho, phr, Phs, phtf, phu, Phyhd1, phyl, PI31, Pi3K21B, Pi3K68D, Pi4KIIIalpha, pic, PICK1, pico, Picot, pie, Piezo, Pif1,
Pif1A, Pif1B, PIG-B, PIG-C, PIG-F, PIG-K, PIG-L, PIG-N, PIG-O, PIG-Q, PIG-T, PIG-U, PIG-V, PIG-Wa, PIG-Wb, PIG-Z, pigeon, pigs, Pih1D1, Pink1, Pino, pio, pip, PIP4K, pippin,
Pisd, pit, pita, Pits, Pitslre, pix, pk, PK2-R2, Pka-C1, Pka-C3, Pka-R1, Pka-R2, pkaap, Pkc53E, Pkc98E, PKD, Pkn, Plap, Plc21C, Pld3, Pldn, ple, Plekhm1, PlexA, PlexB,
Pli, pll, Plod, Plp, plu, plum, plx, PMCA, Pmi, Pmm2, PMP34, Pms2, Pmvk, Pngl, PNKP, PNPase, pnr, pns, pnt, pnut, PNUTS, Poc1, pod1, poe, Pof,
PolA1, PolA2, PolD1, PolD3, POLDIP2, PolE1, PolE2, PolE4, PolG2, PolH, PolI, polo, PolQ, Polr1B, Polr1D, Polr1E, Polr1F, Polr1H, Polr2A, Polr2C, Polr2D, Polr2E, Polr2F, Polr2H, Polr2I,
Polr2K, Polr2M, Polr3B, Polr3F, Polr3H, PolrMT, polybromo, PolZ1, PolZ2, Pomp, pont, Pop1, Pop2, Pop4, porin, POSH, pot, Poxm, Poxn, Pp1-87B, Pp1alpha-96A, Pp2A-29B, Pp2B-14D, Pp2C1, Pp4-19C,
Ppa, ppan, Ppat-Dpck, Ppcdc, Ppcs, PpD3, Pph13, ppk, ppk23, ppk29, ppk5, ppl, Ppn, PPO3, Ppox, PPP1R15, PPP4R2r, pps, Ppt1, Ppt2, PpV, pr, prage, PRAS40, Prat,
PrBP, prd, prd1, pre-mod(mdg4)-AA, pre-mod(mdg4)-AB, pre-mod(mdg4)-AD, pre-mod(mdg4)-AE, pre-mod(mdg4)-B, pre-mod(mdg4)-C, pre-mod(mdg4)-E, pre-mod(mdg4)-G, pre-mod(mdg4)-H, pre-mod(mdg4)-I, pre-mod(mdg4)-J, pre-mod(mdg4)-K, pre-mod(mdg4)-L, pre-mod(mdg4)-N, pre-mod(mdg4)-O, pre-mod(mdg4)-P, pre-mod(mdg4)-T, pre-mod(mdg4)-U, pre-mod(mdg4)-V, pre-mod(mdg4)-W, pre-mod(mdg4)-X, pre-mod(mdg4)-Y,
pre-mod(mdg4)-Z, prel, Prestin, prg, Prim2, primo-1, Prip, PRL-1, Proc-R, prod, promL, pros, Prosalpha2, Prosalpha3, Prosalpha4, Prosalpha5, Prosalpha6, Prosalpha7, Prosap, Prosbeta1, Prosbeta2, Prosbeta2R2, Prosbeta4, Prosbeta5, Prosbeta6,
Prosbeta7, Prp16, Prp18, Prp19, Prp3, Prp31, Prp38, Prp39, Prp40, Prp4k, Prp5, Prp6, Prp8, Prps, Prtl99C, prtp, Prx2, Prx3, Prx5, Prx6a, Prx6b, Prx6c, ps, Psa, Psc,
Psf1, Psf2, Psf3, PsGEF, Psi, psidin, Psn, psq, pst, ptc, Pten, pths, Ptip, PTP-ER, Ptp10D, Ptp36E, Ptp4E, Ptp52F, Ptp61F, Ptp69D, Ptp99A, Ptpa, Ptpmeg, Ptpmeg2, Ptr,
Ptth, Ptx1, Pu, puc, puf, pug, pum, puml, Pur-alpha, Pura, Pus1, Pus10, Pus7, put, Pvf1, Pvf2, Pvf3, Pvr, pwn, px, pxb, PXo, Pxt, pyd, PyK,
Pym, pyr, Pyroxd1, pzg, QC, QIL1, qkr54B, qkr58E-1, qkr58E-2, qkr58E-3, qless, qm, qsm, Qsox1, Qsox2, qtc, r, r-l, r2d2, Rab1, Rab10, Rab11, Rab14, Rab18, Rab19,
Rab2, Rab21, Rab23, Rab26, Rab27, Rab3-GAP, Rab30, Rab32, Rab39, Rab3GAP1, Rab40, Rab5, Rab6, Rab7, Rab8, Rabex-5, RabGGTa, RabGGTb, RabX1, RabX6, Rac1, Rac2, Rack1, Rad1, Rad23,
Rad60, Rae1, Raf, RAF2, RagA-B, RagC-D, Rai1, Rala, RalGPS, Ran, Ranbp16, Ranbp21, RanBP3, RanBPM, RanGAP, Rap1, Rap2l, RapGAP1, raptor, ras, Ras64B, Ras85D, RasGAP1, raskol, Rassf,
RASSF8, Rat1, rau, raw, Rb97D, Rbbp5, Rbcn-3B, Rbfox1, Rbm13, Rbp, Rbp1-like, Rbp6, Rbp9, Rbpn-5, Rbsn-5, Rca1, Rcc1, Rcd-1, Rcd2, Rcd4, Rcd5, Rchy1, rdgA, rdgB, rdgBbeta,
Rdh, Rdh1, Rdl, rdo, rdog, rdx, reb, Reck, RecQ4, RecQ5, red, ReepA, ReepB, ref(2)P, Ref1, Ref2, REG, Reg-2, Reg-5, Regnase-1, regucalcin, Rel, Remo, rempA, Reph,
repo, Reps, rept, REPTOR, REPTOR-BP, retm, retn, Rev1, RfC3, RfC38, RfC4, RFeSP, Rfx, rg, Rgk1, Rgl, rgn, rgr, Rh4, Rh5, Rh7, Rhau, rhea, Rheb, rho,
rho-6, rho-7, Rho1, RhoBTB, RhoGAP100F, RhoGAP15B, RhoGAP18B, RhoGAP19D, RhoGAP54D, RhoGAP68F, RhoGAP71E, RhoGAP92B, RhoGAP93B, RhoGAPp190, RhoGDI, RhoGEF2, RhoGEF3, RhoGEF4, RhoGEF64C, RhoL, RhoU, Rhp, rib, Ric, RIC-3,
ric8a, Rich, rictor, Rif1, Rift, Rilpl, Rim, Rim2, rin, Rint1, RIOK1, RIOK2, Rip11, Ripalpha, rk, rl, Rlb1, Rlip, RluA-1, RluA-2, Rm62, Rme-8, rn, RN-tre, RNASEK,
RNaseMRP:RNA, RNaseX25, RNaseZ, Rnf11, Rnf146, RNF220, rngo, rnh1, rno, Rnp4F, RnpS1, RnrS, ro, robo1, robo2, Roc1a, Roc2, Roe1, rogdi, roh, Rok, rols, Root, Rop, roq,
Ror, rost, row, Rox8, RPA1, Rpe, Rph, Rpi, rpk, RpL10, RpL10Ab, RpL11, RpL12, RpL13, RpL13A, RpL14, RpL15, RpL17, RpL18, RpL18A, RpL19, RpL21, RpL22, RpL23, RpL23A,
RpL24, RpL24-like, RpL26, RpL27, RpL27A, RpL28, RpL29, RpL3, RpL30, RpL31, RpL32, RpL34a, RpL34b, RpL35, RpL35A, RpL36, RpL36A, RpL37-1, RpL37A, RpL38, RpL39, RpL4, RpL40, RpL41, RpL5,
RpL6, RpL7, RpL7-like, RpL7A, RpL8, RpL9, RpLP0, RpLP0-like, RpLP2, Rpn1, Rpn10, Rpn11, Rpn13, Rpn2, Rpn3, Rpn5, Rpn6, Rpn8, Rpn9, Rpp14a, Rpp20, rpr, RpS10a, RpS11, RpS13,
RpS14a, RpS14b, RpS15, RpS15Aa, RpS15Ab, RpS16, RpS17, RpS18, RpS19a, RpS19b, RpS2, RpS20, RpS21, RpS23, RpS24, RpS25, RpS26, RpS27, RpS27A, RpS28a, RpS28b, RpS29, RpS3, RpS30, RpS3A,
RpS4, RpS5a, RpS6, RpS7, RpS8, RpS9, Rpt1, Rpt2, Rpt3, Rpt4, Rpt5, Rpt6, Rpt6R, Rrp1, Rrp4, Rrp40, Rrp42, Rrp46, Rrp47, Rrp5, Rrp6, Rs1, Rsbp15, Rsf1, RSG7,
Rsod, Rsph1, Rsph3, rst, rswl, rt, Rtc1, Rtca, RtcB, Rtel1, rtet, Rtf1, RtGEF, Rtnl1, Rtnl2, rtv, ru, Rubicon, rudhira, rumi, rump, run, rush, rut, rux,
Rx, RYBP, RyR, S, S1P, S2P, S6k, S6kII, S6KL, Sac1, SAK, salm, salr, sals, Sam-S, SamDC, Samuel, san, sano, Sans, Sap-r, Sap130, Sap30, Sap47, Sar1,
Sara, Sarm, sas, Sas-4, Sas-6, Sas10, saturn, sav, sax, Saysd1, Sb, sba, Sbat, sbb, Sbds, Sbf, sbm, sbr, sc, Sc2, SC35, sca, scaf, scaf6, SCaMC,
Scamp, SCAP, scaRNA:MeU5-C46, scaRNA:MeU5-G38, scat, SCCRO, SCCRO3, SCCRO4, Sce, sced, scf, Scgbeta, Scgdelta, Schip1, schlank, Sclp, Scm, scny, SCOT, ScpX, Scr, scra, scramb1, scramb2, scrib,
scrt, Scsalpha1, Scsalpha2, ScsbetaA, ScsbetaG, scu, scyl, sd, Sdb, Sdc, SdhA, Sdhaf3, SdhB, SdhBL, SdhC, SdhD, sdk, Sdr, sds22, sdt, sea, Sec13, Sec15, Sec16, Sec20,
Sec22, Sec23, Sec24AB, Sec24CD, Sec31, Sec5, Sec61alpha, Sec61beta, Sec61gamma, Sec63, Sec71, Sec8, Secp43, SecS, sei, Seipin, SelG, SelR, SelT, Sema1a, Sema1b, Sema2a, Sema2b, Sema5c, senju,
sens, sens-2, Septin1, Septin4, Septin5, seq, Ser, SERCA, Serinc, SerRS, SerT, sesB, Sesn, Set, Set1, Set2, Set8, Setd3, Setx, SF2, Sf3a1, Sf3a2, Sf3b1, Sf3b2, Sf3b3,
Sf3b6, sff, sfl, Sfmbt, Sfp24F, Sfp26Ad, Sfxn1-3, Sfxn2, Sgf11, Sgf29, sgg, sgl, sgll, Sgs1, Sgs3, Sgsh, Sgt, Sgt1, Sh, Sh3beta, SH3PX1, sha, Shab, shakB, Shal,
shams, Shark, Shawn, Shc, shd, shep, shf, shg, shi, Shmt, shn, shop, shot, shrb, Shrm, shtd, shv, sicily, sick, side, side-II, side-III, side-IV, side-V, Sidpn,
sif, sigmar, Sik3, Sil1, sim, sima, simj, Sin1, Sin3A, sina, sip3, Sirt1, Sirt2, Sirt4, Sirt6, Sirt7, Sirup, Six4, siz, SK, Sk1, Sk2, skd, Skel, Ski6,
SKIP, skl, Skp2, SkpA, SkpB, sktl, sky, sl, slbo, Slbp, Slc25A46a, Slc45-1, SLC5A11, Sld5, slgA, Slh, sli, Slik, slim, SLIRP1, SLIRP2, sll, Slmap, slmb, slmo,
Sln, slo, SLO2, slou, slow, slp1, slp2, Slu7, slv, slx1, sm, smal, smash, SmB, SMC1, SMC2, SMC5, SmD1, SmD2, SmD3, SmE, SmF, smg, Smg5, Smg6,
smid, smo, smog, Smox, smp-30, Smr, Sms, SMSr, Smug, Smurf, Smyd3, Smyd4-1, Smyd4-3, Smyd4-4, Smyd5, sn, sna, snama, Snap24, Snap29, Snapin, sncRNA:204, sncRNA:641, sncRNA:649, sncRNA:CR43603,
sncRNA:CR43701, snf, SNF4Agamma, sni, Snmp2, sno, Snoo, snoRNA:185, snoRNA:229, snoRNA:291, snoRNA:2R:9445205, snoRNA:2R:9445410, snoRNA:CG43051-a, snoRNA:Dek-a, snoRNA:gcl-a, snoRNA:hts-a, snoRNA:Irbp-a, snoRNA:lola-b, snoRNA:lola-c, snoRNA:lola-d, snoRNA:M, snoRNA:Me18S-A1576, snoRNA:Me18S-A425, snoRNA:Me18S-A469, snoRNA:Me18S-C1096,
snoRNA:Me18S-C1366, snoRNA:Me18S-C1831, snoRNA:Me18S-C1968, snoRNA:Me18S-C419, snoRNA:Me18S-G1358a, snoRNA:Me18S-G1620, snoRNA:Me18S-G1952, snoRNA:Me18S-U1356a, snoRNA:Me28S-A1322, snoRNA:Me28S-A1666a, snoRNA:Me28S-A2113, snoRNA:Me28S-A3407a, snoRNA:Me28S-A774a, snoRNA:Me28S-A774b, snoRNA:Me28S-C2645a, snoRNA:Me28S-C2645b, snoRNA:Me28S-C2645c, snoRNA:Me28S-C3227a, snoRNA:Me28S-C3227b, snoRNA:Me28S-G2173, snoRNA:Me28S-G3081a, snoRNA:Me28S-G3253, snoRNA:Me28S-G3255a, snoRNA:Me28S-G980, snoRNA:Me28S-U1848,
snoRNA:Me28S-U2134a, snoRNA:Me28S-U2134b, snoRNA:Me28S-U3344a, snoRNA:Or-aca2, snoRNA:Or-aca4, snoRNA:Or-aca5, snoRNA:Or-CD11a, snoRNA:Or-CD11b, snoRNA:Or-CD11c, snoRNA:Or-CD8, snoRNA:Psi18S-1086, snoRNA:Psi18S-1275, snoRNA:Psi18S-1295, snoRNA:Psi18S-1347a, snoRNA:Psi18S-1347b, snoRNA:Psi18S-176, snoRNA:Psi18S-301, snoRNA:Psi18S-525a, snoRNA:Psi18S-920, snoRNA:Psi18S-996, snoRNA:Psi28S-1153, snoRNA:Psi28S-1175a, snoRNA:Psi28S-1180, snoRNA:Psi28S-1232, snoRNA:Psi28S-2442a,
snoRNA:Psi28S-2444, snoRNA:Psi28S-2562, snoRNA:Psi28S-2566, snoRNA:Psi28S-2622, snoRNA:Psi28S-2626, snoRNA:Psi28S-2648, snoRNA:Psi28S-2949, snoRNA:Psi28S-3308, snoRNA:Psi28S-3327a, snoRNA:Psi28S-3342, snoRNA:Psi28S-3405a, snoRNA:U14:30Ea, snoRNA:U14:30Eb, snoRNA:U3:54Aa, snoRNA:U3:54Ab, snoRNA:U49:66Da, snoRNA:U49:66Db, Snp, sNPF, sNPF-R, Snrk, snRNA:7SKa, snRNA:LU, snRNA:U12, snRNA:U1:95Ca,
snRNA:U2:34ABb, snRNA:U4:38AB, snRNA:U4:39B, snRNA:U5:63BC, snRNA:U6:96Ac, snRNP-U1-70K, snRNP-U1-C, SNRPG, sns, snsl, snu, Snx1, Snx16, Snx21, Snx27, Snx3, Snx6, snz, so, sob, Sobp, Socs16D, Socs36E, Socs44A, Sod1,
Sod2, Sod3, sog, sol, solo, Son, sona, sordd1, Sos, soti, Sou, sowah, Sox100B, Sox102F, Sox14, Sox15, Sox21a, Sox21b, SoxN, Sp1, SP1173, SP2353, sp3, SP555, Sp7,
spag, Spag1, spas, Spase12, Spase22-23, Spase25, Spc105R, Spc25, spd-2, spdi, SpdS, Spec2, spen, Spf30, Spf45, spg, spi, spict, spidey, spin, Spindly, spir, spirit, Sply, Spn,
spn-A, spn-B, spn-D, spn-F, Spn100A, Spn27A, Spn28Db, Spn28Dc, Spn42Da, Spn42Db, Spn42Dc, Spn42De, Spn43Aa, Spn55B, Spn77Ba, Spn77Bb, Spn88Ea, Spn88Eb, SPoCk, spoon, Spp, SppL, Spps, Spred, spri,
sprt, Sps1, Sps2, Spt, Spt-I, Spt20, Spt3, Spt5, Spt6, Spt7, Sptr, Sptz, spz, spz3, spz6, sqd, sqh, Sqor, squ, sqz, sr, sra, Sras, Src42A, Src64B,
SREBP, Srg3, srl, Srlp, srp, Srp14, Srp19, Srp54, Srp54k, Srp68, Srp9, Srpk79D, SrpRalpha, SrpRbeta, Srrm1, Srrm234, srw, Srx, Sry-alpha, Sry-beta, Sry-delta, ss, Ssadh, Sse, ssh,
Ssl1, ssp, ssp2, ssp3, ssp6, SsRbeta, Ssrp, sstn, Ssu72, ssx, St3, sta, stac, Stacl, stai, stan, stas, Stat92E, stau, stc, stck, step, stet, stg, sti,
stil, Stim, Sting, Stip1, stj, stl, Stlk, stmA, Stoml2, stops, Strica, Strip, Strump, Stt3A, Stt3B, STUB1, stumps, sturkopf, stv, stwl, stx, sty, Su(dx), Su(H), Su(P),
su(sable), Su(Ste):CR42430, Su(Tpl), Su(var)2-10, Su(var)2-HP2, Su(var)3-3, su(w[a]), Su(z)12, Su(z)2, sub, subdued, sug, Sulf1, Sumo, sun, superdeath, Sur-8, Surf1, Surf6, sut1, sut4, SuUR, sv, Svil, Svip,
svp, svr, sw, Swim, SWIP, Swip-1, swm, sws, Sws1, Swt1, sxc, Sxl, Syb, syd, Sym, Syn, Syn1, Syn2, Synd, Syngr, Synj, Syp, Sys1, Syt1, Syt12,
Syt14, Syt4, Syx13, Syx16, Syx17, Syx18, Syx1A, Syx4, Syx5, Syx6, Syx7, T48, Tab2, tacc, Taf1, Taf10, Taf10b, Taf12, Taf13, TAF1B, TAF1C-like, Taf2, Taf3, Taf4, Taf5,
Taf6, Taf7, Taf8, Taf9, tai, Tailor, Tak1, tal-1A, tal-2A, tal-3A, tal-AA, Taldo, tamo, Tango10, Tango11, Tango14, Tango2, Tango5, Tango6, tank, tant, Tao, tapas, Tapdelta, tara,
Targ1, Targ2, Targ3, Task6, Task7, Tasp1, tau, tay, Taz, Tbc1d15-17, Tbc1d22, TBC1D23, TBC1D5, Tbc1d8-9, Tbca, Tbcd, Tbce, Tbh, Tbp, TBPH, tbrd-3, Tcs4, Tcs5, Tctp, Tdg,
Tdrd3, tea, tef, tefu, Teh1, Teh3, Teh4, tei, tej, Tektin-C, temp, Ten-a, Ten-m, Tep2, Tep3, Tep4, Tes, Tet, tex, tey, TFAM, TfAP-2, Tfb1, Tfb4, Tfb5,
tfc, TfIIA-L, TfIIA-S, TfIIEalpha, TfIIEbeta, TfIIFalpha, TfIIS, Tg, Tgi, tgo, Tgs1, TH1, THADA, THG, tHMG1, thoc5, thoc7, Thor, thr, ths, thw, Tie, Tig, Tim10, Tim17b,
Tim17b1, Tim23, Tim8, Tim9a, timeout, Timp, tin, Tina-1, tinc, tio, Tip60, Tis11, tj, Tk, tko, TkR99D, tkv, Tl, tld, Tlk, tll, Tm1, TM9SF2, TM9SF3, TM9SF4,
Tmem131, Tmem18, Tmem214, TMEM216, Tmem43, Tmem63, Tmep, Tmf, Tmhs, tmod, Tmtc1, Tmtc2, Tmtc3, Tmx3, tna, tnc, Tnks, Tnpo, Tnpo-SR, Tob, toc, toe, tok, Toll-6, Toll-7,
Toll-9, Tollo, Tom, Tom20, Tom40, Tom7, Tom70, Tomosyn, Top1, Top2, Top3alpha, Top3beta, tos, tou, tow, toy, TP53INP, Tpc1, Tpi, TppII, Tpr2, Tpst, Tpt, tra, Traf4,
tral, TRAM, Trap1, trbd, trbl, trc, Trc8, Tre1, Treh, trem, Tret1-1, Trf, Trf2, Trf4-1, trh, trio, Trissin, Trl, Trm1, Trm7-32, Trmt112, Trmt6, Trmt61, trn, tRNA:Ala-AGC-2-11,
tRNA:Ala-AGC-2-8, tRNA:Ala-CGC-1-1, tRNA:Ala-CGC-1-2, tRNA:Ala-CGC-1-3, tRNA:Ala-TGC-1-1, tRNA:Ala-TGC-2-1, tRNA:Arg-ACG-1-1, tRNA:Arg-ACG-1-3, tRNA:Arg-ACG-1-4, tRNA:Arg-CCT-1-2, tRNA:Arg-CCT-1-3, tRNA:Arg-TCG-2-2, tRNA:Arg-TCG-2-3, tRNA:Arg-TCG-2-4, tRNA:Arg-TCT-1-1, tRNA:Asn-GTT-1-1, tRNA:Asn-GTT-1-3, tRNA:Asn-GTT-1-7, tRNA:Asn-GTT-1-8, tRNA:Asp-GTC-1-4, tRNA:Asp-GTC-1-5, tRNA:Cys-GCA-1-3, tRNA:Gln-CTG-2-2, tRNA:Gln-CTG-2-3, tRNA:Gln-CTG-2-5,
tRNA:Gln-TTG-1-2, tRNA:Gln-TTG-2-1, tRNA:Glu-CTC-1-1, tRNA:Glu-CTC-2-2, tRNA:Glu-CTC-2-3, tRNA:Glu-TTC-1-1, tRNA:Glu-TTC-1-2, tRNA:Glu-TTC-1-3, tRNA:Glu-TTC-1-4, tRNA:Glu-TTC-1-5, tRNA:Glu-TTC-1-6, tRNA:Gly-GCC-1-1, tRNA:Gly-GCC-1-12, tRNA:Gly-GCC-1-13, tRNA:Gly-GCC-1-5, tRNA:Gly-GCC-1-6, tRNA:Gly-GCC-1-7, tRNA:Gly-GCC-2-1, tRNA:Gly-TCC-1-2, tRNA:His-GTG-1-2, tRNA:His-GTG-1-3, tRNA:Ile-AAT-1-3, tRNA:Ile-AAT-1-4, tRNA:Ile-AAT-1-5, tRNA:Ile-AAT-1-6,
tRNA:Ile-AAT-1-8, tRNA:Ile-AAT-2-1Psi, tRNA:Ile-TAT-1-1, tRNA:Ile-TAT-1-2, tRNA:iMet-CAT-1-1, tRNA:iMet-CAT-1-2, tRNA:iMet-CAT-1-4, tRNA:iMet-CAT-1-5, tRNA:Leu-AAG-1-2, tRNA:Leu-AAG-1-3, tRNA:Leu-CAA-2-1, tRNA:Leu-CAA-2-3, tRNA:Leu-CAG-1-2, tRNA:Leu-CAG-1-3, tRNA:Leu-CAG-1-4, tRNA:Leu-CAG-1-5, tRNA:Leu-CAG-1-6, tRNA:Leu-TAA-2-1, tRNA:Leu-TAA-4-1, tRNA:Leu-TAG-1-1, tRNA:Leu-TAG-1-2, tRNA:Lys-CTT-1-11, tRNA:Lys-CTT-1-12, tRNA:Lys-CTT-1-5, tRNA:Lys-CTT-2-1Psi,
tRNA:Lys-TTT-1-1, tRNA:Lys-TTT-2-1, tRNA:Met-CAT-1-1, tRNA:Phe-GAA-1-4, tRNA:Phe-GAA-1-5, tRNA:Pro-AGG-1-2, tRNA:Pro-AGG-1-3, tRNA:Pro-AGG-1-4, tRNA:Pro-CGG-1-1, tRNA:Pro-CGG-2-3, tRNA:Pro-TGG-1-1, tRNA:Pro-TGG-1-5, tRNA:Ser-AGA-2-4, tRNA:Ser-CGA-1-4, tRNA:Ser-GCT-1-1, tRNA:Ser-GCT-2-4, tRNA:Ser-GCT-2-5, tRNA:Ser-TGA-1-1, tRNA:Ser-TGA-2-1, tRNA:Thr-AGT-1-4, tRNA:Thr-AGT-1-7, tRNA:Thr-CGT-1-1, tRNA:Thr-CGT-1-2, tRNA:Thr-CGT-1-3, tRNA:Thr-TGT-2-1,
tRNA:Thr-TGT-2-3, tRNA:Trp-CCA-2-2, tRNA:Trp-CCA-2-3, tRNA:Trp-CCA-2-4, tRNA:Trp-CCA-2-5, tRNA:Trp-CCA-2-6, tRNA:Tyr-GTA-1-3, tRNA:Tyr-GTA-1-4, tRNA:Tyr-GTA-1-5, tRNA:Tyr-GTA-1-6, tRNA:Tyr-GTA-1-7, tRNA:Tyr-GTA-1-8, tRNA:Tyr-GTA-1-9, tRNA:Val-AAC-2-1, tRNA:Val-AAC-2-2, tRNA:Val-CAC-1-1, tRNA:Val-CAC-2-6, tRNA:Val-TAC-1-1, tRNA:Val-TAC-1-2, trol, Trp1, Trpgamma, Trpm, TrpRS, trr,
Trs23, trsn, trv, trx, Trx2, Trxr1, TrxT, Try29F, Ts, Tsc1, Tsen2, Tsf2, tsh, tsl, Tsp, Tsp26A, Tsp39D, Tsp3A, Tsp42Ea, Tsp42Ed, Tsp42Ee, Tsp42Ef, Tsp42Ej, Tsp42El, Tsp47F,
Tsp66E, Tsp68C, Tsp74F, Tsp86D, Tsp96F, Tspo, tsr, Tsr1, tst, tsu, Ttc19, Ttc7, Ttd14, Tti1, ttk, TTLL12, TTLL15, TTLL4A, TTLL4B, TTLL5, ttm3, ttm50, ttv, tty, tub,
tud, Tudor-SN, tum, tun, tup, Tusp, tutl, tw, TwdlT, tweek, twf, twi, twin, twit, twr, tws, twz, tx, Txl, tyf, tyn, TyrRS-m, tzn, U2A, U2af38,
U2af50, U3-55K, U4-U6-60K, Uba1, Uba2, Uba3, Uba5, Ubc10, Ubc2, Ubc4, Ubc6, UbcE2H, UbcE2M, Ube3a, Ube4B, Ubi-p5E, Ubi-p63E, ubl, Ublcp1, Ubqn, Ubr1, Ubr3, Ubx, Uch, Uch-L5,
Uck, Ucp4A, udd, Ude, Uev1A, Ufc1, Ufd1, Ufl1, Ufsp1, Ugalt, UGP, Ugt302C1, Ugt302E1, Ugt302K1, Ugt316A1, Ugt317A1, Ugt35A1, Ugt36D1, Uhg1, Uhg2, Uhg3, Uhg4, Uhg5, Uhg8, uif,
UK114, Ulp1, unc, unc-104, Unc-115a, unc-119, unc-13, unc-13-4A, unc-4, unc-5, Unc-76, Unc50, uncNacbeta, unk, uno, unpg, Unr, upd1, upd2, upd3, Upf1, Upf2, Upf3, upSET, Uqcc1,
UQCR-11, UQCR-14, UQCR-C1, UQCR-C2, UQCR-Q, uri, Urod, Uros1, Use1, Usf, ush, usp, Usp1, Usp10, Usp12-46, Usp14, Usp15-31, Usp16-45, Usp2, Usp20-33, Usp32, Usp39, Usp47, Usp5, Usp7,
Utx, Uvrag, Uxs, Uxt, uzip, VAChT, Vajk1, Vajk2, ValRS, Vamp7, Vang, vap, Vap33, vari, vas, Vav, Vdup1, velo, Veneno, verm, vers, vex, vg, VGlut, Vha100-2,
Vha13, Vha14-1, Vha16-1, Vha16-5, Vha26, Vha36-1, Vha55, Vha68-1, Vha68-2, VhaAC39-1, VhaAC45, VhaM9.7-b, VhaM9.7-c, VhaPPA1-1, VhaSFD, Vhl, viaf, vib, vig, vig2, vih, vimar, Vinc, vir, vir-1,
vis, vkg, vlc, Vlet, Vm32E, Vml, vn, vnd, Vps11, Vps13, Vps13B, Vps13D, Vps15, Vps16A, Vps16B, Vps2, Vps20, Vps26, Vps28, Vps29, Vps33B, Vps35, Vps36, Vps39, Vps4,
Vps45, Vps60, Vps8, vret, vri, Vrp1, vsg, Vsx1, Vsx2, Vta1, vtd, Vti1a, vvl, w, wac, wake, wap, wapl, WASp, waw, wb, wbl, Wbp2, wcd, wcy,
wda, wdb, wde, Wdfy2, wdn, wdp, Wdr33, Wdr37, Wdr59, Wdr62, WDR79, Wdr81, Wdr82, Wdr92, wds, wech, Wee1, wek, wfs1, wg, wge, wgn, whd, wit, wkd,
wmd, wnd, Wnk, Wnt2, Wnt4, Wnt5, woc, wor, wrd, wrm1, wrm2, WRNexo, wry, Wsck, wts, wuho, wun, wun2, wwk, X11L, X11Lbeta, x16, Xbp1, Xe7, xit,
XNP, Xpd, XRCC1, Xrcc2, Xrp1, yata, yellow-b, yellow-c, yellow-e, yem, Yeti, yin, Yip1d1, yip2, yip3, yki, Ykt6, YL-1, YME1L, Yod1, Ype, Ypel, yps, yrt, Ythdc1,
Ythdf, ytr, yuri, z, Zaf1, ZAP3, Zasp52, ZC3H3, Zcchc7, Zdhhc8, zetaCOP, zf30C, zfh1, zfh2, Zfrp8, Zif, Zip102B, Zip48C, Zip71B, Zip88E, Zip89B, Zip99C, ZIPIC, Zir, Ziz,
zld, Zmynd8, ZnT35C, ZnT41F, ZnT49B, ZnT63C, ZnT77C, ZnT86D, zormin, zpg, Zpr1, Zw, Zwilch, Zyx
